skin disease
Homo sapiens, Harmonizome dataset GWASdb SNP-Disease Associations

An integumentary system disease that is located_in skin. (Human Disease Ontology, DOID_37)

Link: http://jjwanglab.org/gwasdb/gwasdb2/gwasdb2/go_trait/DOID:37
Set type: disease
Association: gene-disease associations by manual GWAS curation
Measurement: genetic association by data aggregation from genome-wide association and other genetic association studies

Genes (281):
HERC2, MC1R, AFG3L1P, ZNF276, DPEP1, SPATA33, OCA2, SPIRE2, FANCA, CTXN2, CDK10, CHMP1A, PRDM7, DBNDD1, ANKRD11, IRF4, DUT, TYR, CPNE7, SLC12A1, SLC24A5, SPG7, DRC4, CENPBD1P, SHC4,
SPATA2L, SLC24A4, ZNF778, HCG9, TRIM31, CEP152, SLC45A2, TCF25, ATP8B4, PIGU, NCOA6, GRM5, TRIM15, TPCN2, SEMA6D, EIF6, ACSF3, HLA-A, FHIT, ADAMTS20, DACH1, ADIPOR2, PRDM15, PPARGC1B, NELL1,
NTM, ZNF521, TNXB, TRAP1, CASC2, NAV2, FBN1, M6PR, ZNF18, DLGAP1, NOTCH4, C2, MUC22, TSBP1, IL13, HLA-C, CCHCR1, ZNF365, HCP5, IL12B, TNF, ABHD16A, LST1, PSORS1C1, GLB1,
REV3L, HLA-DOB, KCNH7, LOC285626, MUC21, RNF5, TRAF3IP2, BTNL2, RAD50, TRIM40, DDX39B, ZMIZ1, DDR1, CSMD1, TCF19, MUCL3, MCCD1, WHR1, ATP6V1G2-DDX39B, TNFAIP3, HCG22, GJB2, CAST, NOS2, TYK2,
MICB, ZNF816-ZNF321P, TCHH, FBXL19, FBXO40, STAT2, ZC3H12D, STXBP5L, SPATA2, PRORP, POU5F1, IL23R, RTEL1, SNORD48, KIF3A, TMEM232, PTGER3, HCG26, PRKAG2, NOTCH1, CRACR2A, PAK6, NREP, SLC22A23, RNF114,
COG6, ALDH1A1, OAF, ANO2, TFDP1, THTPA, CAMK2G, NTN4, WWOX, LDLRAD3, LGR4, POLR3G, LMO1, ITLN2, PPP3CA, NCF4, CLEC16A, TSC1, ZDHHC23, PELI1, MAGI2, BCL7C, CAPZB, HCG23, IMPG2,
LOC400655, PHF12, ANKRD55, LRRN2, ARHGAP31, ACO1, SETD1A, RALGDS, ATF6B, FTO, RYR2, THRB, EFCAB5, MYLK, TSPAN18, TMEM273, SOX5, ILF3, CGNL1, SF3A2, LOC646890, TMEM131L, RIGI, TVP23A, MSH5,
TMEM100, COL28A1, MAML2, IL1R2, CPNE4, CD244, CHST8, INSC, ETV6, PCBP1-AS1, HSPA1L, LOC440040, STXBP6, PRKCQ, CFAP161, ESPNP, FAM91A1, TGM6, RNF103-CHMP3, EXOC2, YPEL1, PPIL2, ELMO1, MBNL2, MAPK6,
ANKRD44, ACCSL, CNTNAP5, VPS13B, ORC5, IVD, SEMA5B, ADAMTS6, TMTC1, MS4A14, ITPR1, CTNND2, DZANK1, CDH13, SCG3, IQSEC2, TSEN54, COL4A2, SEMA3A, ASL, GSDMB, BEND6, SLC26A6, LOC152225, CASP6,
RELN, ARVCF, GALNT18, PAPSS2, SHLD2, MOB3B, OPCML, PLXNC1, CDH19, NPSR1, CRLS1, COL6A2, LRP1B, HS3ST4, ZNF605, ETV7, PRR5L, GAK, DPF3, RAD52, GTF2A1, LINC01194, AKAP13, MPDZ, CPEB2,
FA2H, CEP72, GRXCR1, UBE2L3, MTHFD1L, TCF4, TTLL5, SORCS1, ZC3H12C, CDH4, GSDMA, TMEM51-AS1, FUT2, CFAP77, SLC20A2, PEMT, ERBB4, SOS2, NTRK2, NFKBIA, SLC44A4, CSN3, ST18, DDAH1, CDSN,
ERAP1, UBR7, TAP2, ERAP2, BCL2, ADAMTSL1
